FAM171B
Homo sapiens, miEAA, miRTarBase mature

microRNAs (4):
hsa-miR-124-3p, hsa-miR-192-5p, hsa-miR-215-5p, hsa-miR-99a-5p
